# positive regulation of potassium ion export across plasma membrane

Organism: Mus musculus
Source: Gene Ontology annotations
Aspect: biological process
Evidence codes: IEA electronic annotation; ISO sequence orthology

Any process that activates or increases the frequency, rate or extent of potassium ion export across the plasma membrane.

Genes annotated directly (3):
- Ano6 (anoctamin 6): involved in, ISO; IEA
- Kcnip2 (Kv channel-interacting protein 2): involved in, ISO
- Nppa (natriuretic peptide type A): involved in, ISO; IEA

Identifier: GO:1903766
Synonyms: up regulation of potassium ion export across plasma membrane; up-regulation of potassium ion export across plasma membrane; upregulation of potassium ion export across plasma membrane
Parent terms: is a positive regulation of potassium ion transmembrane transport; is a regulation of potassium ion export across plasma membrane
Regulates: positively regulates potassium ion export across plasma membrane
